Organism: Homo sapiens
Source: miEAA, NPInter mature

microRNAs (1):
- hsa-miR-125a-3p

microRNA set: TOR4A
